# Cerebellar Ataxia, Late Onset

Organism: Homo sapiens
Source: DisGeNET, all sources
Class: Disease or Syndrome

Score 0.3 or more (1):
SIL1

Score below 0.1, mostly text-mined (8):
- CACNA1A (calcium voltage-gated channel subunit alpha1 A)
- FLNC (filamin C)
- FMR1 (fragile X messenger ribonucleoprotein 1)
- GAD1 (glutamate decarboxylase 1)
- PPP2R2B (protein phosphatase 2 regulatory subunit Bbeta)
- TRPC3 (transient receptor potential cation channel subfamily C member 3)
- SYNE1 (spectrin repeat containing nuclear envelope protein 1)
- C9orf72 (C9orf72-SMCR8 complex subunit)

UMLS: C0393524
